Organism: Danio rerio
Source: Gene Ontology annotations
Aspect: molecular function
Evidence codes: IEA electronic annotation; ISS sequence or structural similarity

Genes annotated directly (1):
- rag1 (recombination activating 1): enables, IEA; ISS

Genes annotated directly: enables, IEA (17):
- ahcy (adenosylhomocysteinase)
- apex1 (apurinic/apyrimidinic endodeoxyribonuclease 1)
- cuzd1.1 (CUB and zona pellucida like domains 1, tandem duplicate 1)
- dis3 (DIS3 exosome endoribonuclease and 3'-5' exoribonuclease)
- ercc5
- gcdhb (glutaryl-CoA dehydrogenase b)
- gng2 (G protein subunit gamma 2)
- hspa12b (heat shock protein family A (Hsp70) member 12B)
- im:7147916 (im:7147916)
- las1l (LAS1 like ribosome biogenesis factor)
- LOC100150025 (LOC100150025)
- mre11a (MRE11 homolog A, double strand break repair nuclease)
- rnaseh1 (ribonuclease H1)
- tas2r200.1 (taste receptor, type 2, member 200, tandem duplicate 1)
- zgc:113265 (zgc:113265)
- zgc:85936 (zgc:85936)
- zranb3 (zinc finger, RAN-binding domain containing 3)

Further genes annotated to more specific terms (52):
tsen34, ago3a, aplf, mus81, ints11, mrpl44, slx1b, zc3h12aa, ago3b, ern1, exo1, tatdn3, xrcc6, pop5, ogg1, pld6, aste1a, piwil1, rnaset2l, nthl1, ago2, rnasekb, dbr1, rpp38, elac2,
neil3, lactb2, rag2, elac1, rnaset2, zgc:110269, si:dkey-150i13.2, nob1, dnase1l1, piwil2, dnase2b, snd1, prorp, rnaseka, swt1, endou2, ern2, dna2, dicer1, tatdn1, xrcc5, endou, polb, fan1, zc3h12ab,
thy1, fen1

GO term: endonuclease activity
Catalysis of the cleavage of ester linkages within nucleic acids by creating internal breaks.
Identifier: GO:0004519
Parent terms: is a nuclease activity
Child terms with annotated genes: DNA endonuclease activity (25); RNA endonuclease activity (40)
